# NON RARE IN EUROPE: Idiopathic infantile nystagmus ORPHA:651

Organism: Homo sapiens
Source: Enrichr library Orphanet Augmented 2021
Set type: genes associated with a disease
Resource: http://www.orphadata.org/

Genes (102):
- CXADR (CXADR cell adhesion molecule)
- PLK2 (polo like kinase 2)
- CRABP1 (cellular retinoic acid binding protein 1)
- IGSF3 (immunoglobulin superfamily member 3)
- ATP6V0A4 (ATPase H+ transporting V0 subunit a4)
- WASL (WASP like actin nucleation promoting factor)
- PCDHA11 (protocadherin alpha 11)
- ARHGEF26 (Rho guanine nucleotide exchange factor 26)
- DMRTA1 (DMRT like family A1)
- CDH1 (cadherin 1)
- YAP1 (Yes1 associated transcriptional regulator)
- GRHL2 (grainyhead like transcription factor 2)
- CDH3 (cadherin 3)
- MAL2 (mal, T cell differentiation protein 2)
- PRXL2A (peroxiredoxin like 2A)
- PCDHAC1 (protocadherin alpha subfamily C, 1)
- PLEKHA5 (pleckstrin homology domain containing A5)
- GPR143 (G protein-coupled receptor 143)
- ADGRV1 (adhesion G protein-coupled receptor V1)
- SALL4 (spalt like transcription factor 4)
- PMEL (premelanosome protein)
- RAB17 (RAB17, member RAS oncogene family)
- PRSS8 (serine protease 8)
- SLC25A13 (solute carrier family 25 member 13)
- IL17RD (interleukin 17 receptor D)
- PRLR (prolactin receptor)
- PCDHA13 (protocadherin alpha 13)
- KDR (kinase insert domain receptor)
- TMEM132A (transmembrane protein 132A)
- PCP4 (Purkinje cell protein 4)
- TSKU (tsukushi, small leucine rich proteoglycan)
- GLI3 (GLI family zinc finger 3)
- PLA2G3 (phospholipase A2 group III)
- NRG3 (neuregulin 3)
- CTNNB1 (catenin beta 1)
- IRX2 (iroquois homeobox 2)
- PCDHA2 (protocadherin alpha 2)
- ENTREP1 (endosomal transmembrane epsin interactor 1)
- FARP1 (FERM, ARH/RhoGEF and pleckstrin domain protein 1)
- DSP (desmoplakin)
- ESRP1 (epithelial splicing regulatory protein 1)
- TACC2 (transforming acidic coiled-coil containing protein 2)
- PCDHA6 (protocadherin alpha 6)
- FZD4 (frizzled class receptor 4)
- RASL11B (RAS like family 11 member B)
- MSI1 (musashi RNA binding protein 1)
- SOX3 (SRY-box transcription factor 3)
- CADPS2 (calcium dependent secretion activator 2)
- CC2D2A (coiled-coil and C2 domain containing 2A)
- SLC24A5 (solute carrier family 24 member 5)
- SYT10 (synaptotagmin 10)
- PCDHA12 (protocadherin alpha 12)
- SLC7A2 (solute carrier family 7 member 2)
- VTCN1 (V-set domain containing T cell activation inhibitor 1)
- SLC45A2 (solute carrier family 45 member 2)
- FGFR2 (fibroblast growth factor receptor 2)
- ERBB3 (erb-b2 receptor tyrosine kinase 3)
- EMP2 (epithelial membrane protein 2)
- TSPAN6 (tetraspanin 6)
- TFAP2C (transcription factor AP-2 gamma)
- SOX13 (SRY-box transcription factor 13)
- ADAMTS19 (ADAM metallopeptidase with thrombospondin type 1 motif 19)
- FREM2 (FRAS1 related extracellular matrix 2)
- SLC13A3 (solute carrier family 13 member 3)
- PCDHB5 (protocadherin beta 5)
- PRTG (protogenin)
- ALDH7A1 (aldehyde dehydrogenase 7 family member A1)
- GREB1 (growth regulating estrogen receptor binding 1)
- EFNB3 (ephrin B3)
- CD276 (CD276 molecule)
- FNBP1L (formin binding protein 1 like)
- RHCG (Rh family C glycoprotein)
- NPY1R (neuropeptide Y receptor Y1)
- BMP7 (bone morphogenetic protein 7)
- CDS1 (CDP-diacylglycerol synthase 1)
- PCDHB3 (protocadherin beta 3)
- RASSF8 (Ras association domain family member 8)
- NRK (Nik related kinase)
- PCDHA7 (protocadherin alpha 7)
- CALCR (calcitonin receptor)
- ZNF462 (zinc finger protein 462)
- GPR37 (G protein-coupled receptor 37)
- PPP2R3A (protein phosphatase 2 regulatory subunit B''alpha)
- GRB14 (growth factor receptor bound protein 14)
- LYPD6 (LY6/PLAUR domain containing 6)
- NEBL (nebulette)
- PTGR1 (prostaglandin reductase 1)
- SHROOM3 (shroom family member 3)
- FRMD7 (FERM domain containing 7)
- GYG2 (glycogenin 2)
- MYO10 (myosin X)
- SHROOM2 (shroom family member 2)
- CTSV (cathepsin V)
- AIF1L (allograft inflammatory factor 1 like)
- TJP1 (tight junction protein 1)
- TYRP1 (tyrosinase related protein 1)
- CCDC160 (coiled-coil domain containing 160)
- CGNL1 (cingulin like 1)
- BAMBI (BMP and activin membrane bound inhibitor)
- NCKAP1 (NCK associated protein 1)
- TTC39A (tetratricopeptide repeat domain 39A)
- IGSF9 (immunoglobulin superfamily member 9)
